Organism: Homo sapiens
Source: Enrichr library Rare Diseases GeneRIF Gene Lists
Set type: genes associated with a disease
Resource: https://www.ncbi.nlm.nih.gov/gene/about-generif

Genes (15):
- ALDH1A3 (aldehyde dehydrogenase 1 family member A3)
- ATOH7 (atonal bHLH transcription factor 7)
- CYP26A1 (cytochrome P450 family 26 subfamily A member 1)
- CYP26C1 (cytochrome P450 family 26 subfamily C member 1)
- FOXE3 (forkhead box E3)
- FZD4 (frizzled class receptor 4)
- OPA1 (OPA1 mitochondrial dynamin like GTPase)
- OTX2 (orthodenticle homeobox 2)
- PAX2 (paired box 2)
- RAB11B (RAB11B, member RAS oncogene family)
- SH3PXD2B (SH3 and PX domains 2B)
- SIX3 (SIX homeobox 3)
- SOX2 (SRY-box transcription factor 2)
- TBX4 (T-box transcription factor 4)
- TMEM126A (transmembrane protein 126A)

Gene set: Optic nerve hypoplasia familial bilateral
